Organism: Homo sapiens
Source: Enrichr library PFOCR Pathways 2023
Set type: genes read from a pathway figure of a published paper
Resource: https://pfocr.wikipathways.org/

Genes (10):
ECSIT JUN MYD88 NEB TAB1 TAB2 TLR1 TLR2 TOLLIP TRAF6

Gene set: PMC6997467 F1
Study: PMC6997467
